Organism: Homo sapiens
Source: ChEA3, Enrichr query co-occurrence library
Content: the 300 genes that most often appear with the factor in gene lists submitted for enrichment analysis

Co-occurring genes (299):
ZNF845, ZNF813, NCOA3, EGR1, ZNF28, ZNF761, ZNF525, FEM1C, ZNF160, ZNF611, ZNF468, ZNF701, ZNF708, ZNF616, ZNF107, LCOR, ARHGAP42, ZNF320, PDPK1, ZNF83, ZNF431, ZNF614, ZNF480, ZNF91, ZNF493,
ZNF260, ZNF776, ZNF432, ZNF92, ZNF600, ZNF615, PXDN, ZNF43, ZNF766, ZNF268, ARRDC3, ZNF226, POLR1G, DMXL1, ZNF254, ZNF780B, BBX, ZNF440, ZNF816, PIK3R1, ZNF347, ZNF430, ZNF567, ZNF808, ZNF267,
EFNA2, IGF1R, CDK6, HHAT, POLR1B, ZFP30, ZNF420, ZNF45, IKZF2, HOOK2, OXR1, ZNF121, ZFP14, AURKB, SRCAP, ZNF33A, ZNF253, ZNF528, ZNF350, ZNF429, CTDSP2, DENND1B, SLC26A2, MELTF, IL6ST,
ZNF680, ZNF100, ZNF345, ZNF292, ZNF551, ZNF138, ZBTB38, N4BP2, ZNF184, ZNF780A, ZNF649, ZNF426, ZNF37A, ATAD2B, HDAC9, PDE4D, ZNF227, IQGAP1, BIRC3, ZNF678, MDM4, HOOK1, HOOK3, APC, ZNF24,
ZFP82, SOCS6, ZNF675, ZNF568, FAT1, CHD9, GNPDA1, FKBP5, FZD9, MDM2, SACS, KIAA1217, CHD6, PIGU, MIER3, ZNF419, ZNF518A, ZNF527, ZNF117, FGD6, OBI1, ZNF737, ZNF587, PPIP5K2, NIPBL,
ZNF566, UHMK1, RBL1, STXBP5, SGK1, NF1, PCGF5, ZNF300, ZNF772, LRIG1, ELK4, CADPS2, BCLAF1, LPP, ZNF180, ZNF665, ZNF273, ZNF148, SERPINB8, PRKCSH, MLF2, RHOB, AHR, ALG10B, ZNF880,
ZNF644, USP53, BRCA2, BHLHE40, ACER3, PIK3C2A, XRN1, TMPO, ZNF12, ZBTB41, TNFAIP8, ZNF331, ZNF286A, ZNF136, ZNF613, SMCHD1, ZNF626, ZNF415, ZKSCAN1, CCND1, FGFR1, TCF12, MBNL3, SRFBP1, ZNF562,
ZNF700, ZNF841, ZNF417, ZNF134, DST, SLC39A10, INSL6, GFPT1, SLC2A3, EEA1, RANBP2, ZNF506, ZNF461, CREB1, PDE4DIP, MBNL1, FRYL, ZNF577, CBFA2T2, ZMAT3, SKIL, CELSR1, KLHL24, ZNF234, ZNF829,
PTP4A3, MKLN1, IFNAR1, ASPM, KNL1, TET2, FOXO1, CLOCK, LYRM7, EXOC5, MRTFB, SPAST, LIFR, PLPPR3, COLEC11, TRAF3, ATM, RFX7, ASCC3, ROCK2, ZNF146, ZNF329, HNRNPU, ELF2, KMT2C,
ITPR2, TAOK1, KLHL28, RMI1, BRWD1, CD2AP, ZNF33B, ZNF283, ZNF529, TEAD1, TPM1, MON2, NEDD9, VPS13A, ZNF791, ZNF621, ZNF681, KLF12, ARID3A, ZZZ3, RORA, CREB5, ATRX, MAGT1, DNMT3A,
ERBIN, ARHGAP12, MCC, ZC3H12C, ANKRD36, ST3GAL1, CHD1, ZNF14, ZNF302, ZNF595, CHEK2, DDIT4, ZFP62, LYSMD3, RUNX1, ZEB1, DCP2, ZNF557, ZNF264, ZNF844, BCL2, EDEM3, CHML, UBR3, PTBP2,
ASPH, GALNT15, UBASH3B, TENT5A, PITRM1, RAPGEF6, PTPN18, CBLB, ZNF714, ZNF573, CEP350, ATP11B, DLEC1, ARID5B, SCAF11, TCF7L2, ZNF583, ZNF451, TASOR2, ZNF443, ZNF850, LRP6, PHIP, XIAP

Transcription factor: ZNF765 (zinc finger protein 765)
